Organism: Homo sapiens
Source: Enrichr library DisGeNET
Set type: genes associated with a disease
Resource: https://www.disgenet.org

Genes (128):
- TAF12 (TATA-box binding protein associated factor 12)
- PRAME (PRAME nuclear receptor transcriptional regulator)
- MEPE (matrix extracellular phosphoglycoprotein)
- IMMP2L (inner mitochondrial membrane peptidase subunit 2)
- NANS (N-acetylneuraminate synthase)
- MMP2 (matrix metallopeptidase 2)
- CAV1 (caveolin 1)
- KLF6 (KLF transcription factor 6)
- PRUNE1 (prune exopolyphosphatase 1)
- HOXA5 (homeobox A5)
- ZIC1 (Zic family zinc finger 1)
- CD274 (CD274 molecule)
- HCCS (holocytochrome c synthase)
- STS (steroid sulfatase)
- TSPAN31 (tetraspanin 31)
- MIR155 (microRNA 155)
- APC (APC regulator of Wnt signaling pathway)
- TAF15 (TATA-box binding protein associated factor 15)
- IL22 (interleukin 22)
- FRS2 (fibroblast growth factor receptor substrate 2)
- MIR144 (microRNA 144)
- HMGB2 (high mobility group box 2)
- IGF2BP2 (insulin like growth factor 2 mRNA binding protein 2)
- MDM4 (MDM4 regulator of p53)
- MIR214 (microRNA 214)
- CAVIN1 (caveolae associated protein 1)
- HMGA2 (high mobility group AT-hook 2)
- RASSF1 (Ras association domain family member 1)
- MIR143 (microRNA 143)
- IFI44 (interferon induced protein 44)
- TBC1D9 (TBC1 domain family member 9)
- CRISPLD2 (cysteine rich secretory protein LCCL domain containing 2)
- EIF2S2 (eukaryotic translation initiation factor 2 subunit beta)
- PIK3CD (phosphatidylinositol-4,5-bisphosphate 3-kinase catalytic subunit delta)
- NF1 (neurofibromin 1)
- PTEN (phosphatase and tensin homolog)
- A2M (alpha-2-macroglobulin)
- MDM2 (MDM2 proto-oncogene)
- CCND1 (cyclin D1)
- MBTPS2 (membrane bound transcription factor peptidase, site 2)
- MIB1 (MIB E3 ubiquitin protein ligase 1)
- STC1 (stanniocalcin 1)
- GPS2 (G protein pathway suppressor 2)
- SPIN1 (spindlin 1)
- CASP10 (caspase 10)
- IGF2 (insulin like growth factor 2)
- AKT1 (AKT serine/threonine kinase 1)
- PLK1 (polo like kinase 1)
- SDC1 (syndecan 1)
- TOP2A (DNA topoisomerase II alpha)
- SPPL3 (signal peptide peptidase like 3)
- LDLR (low density lipoprotein receptor)
- PIK3CB (phosphatidylinositol-4,5-bisphosphate 3-kinase catalytic subunit beta)
- APCS (amyloid P component, serum)
- EIF2S1 (eukaryotic translation initiation factor 2 subunit alpha)
- MIR451A (microRNA 451a)
- EIF4E (eukaryotic translation initiation factor 4E)
- EWSR1 (EWS RNA binding protein 1)
- SS18 (SS18 subunit of BAF chromatin remodeling complex)
- TSN (translin)
- MSH2 (mutS homolog 2)
- ATRX (ATRX chromatin remodeler)
- MKI67 (marker of proliferation Ki-67)
- SYT1 (synaptotagmin 1)
- CALR (calreticulin)
- ATF6 (activating transcription factor 6)
- DAXX (death domain associated protein)
- DDR2 (discoidin domain receptor tyrosine kinase 2)
- E2F1 (E2F transcription factor 1)
- TAB2 (TGF-beta activated kinase 1 (MAP3K7) binding protein 2)
- SREBF1 (sterol regulatory element binding transcription factor 1)
- RET (ret proto-oncogene)
- MYC (MYC proto-oncogene, bHLH transcription factor)
- HSP90AA1 (heat shock protein 90 alpha family class A member 1)
- TAL1 (TAL bHLH transcription factor 1, erythroid differentiation factor)
- PPARG (peroxisome proliferator activated receptor gamma)
- HMBS (hydroxymethylbilane synthase)
- MIR25 (microRNA 25)
- MIR193B (microRNA 193b)
- CTAG1A (cancer/testis antigen 1A)
- PNPLA3 (patatin like domain 3, 1-acylglycerol-3-phosphate O-acyltransferase)
- E2F4 (E2F transcription factor 4)
- PTX3 (pentraxin 3)
- DNM3 (dynamin 3)
- PNPLA2 (patatin like domain 2, triacylglycerol lipase)
- CPM (carboxypeptidase M)
- CTAG1B (cancer/testis antigen 1B)
- MYOCD (myocardin)
- CDK4 (cyclin dependent kinase 4)
- MBTPS1 (membrane bound transcription factor peptidase, site 1)
- MIR145 (microRNA 145)
- GDNF (glial cell derived neurotrophic factor)
- CAV2 (caveolin 2)
- ATP2A2 (ATPase sarcoplasmic/endoplasmic reticulum Ca2+ transporting 2)
- JUN (Jun proto-oncogene, AP-1 transcription factor subunit)
- CDKN2A (cyclin dependent kinase inhibitor 2A)
- CENPV (centromere protein V)
- DDIT3 (DNA damage inducible transcript 3)
- YEATS4 (YEATS domain containing 4)
- CDK11B (cyclin dependent kinase 11B)
- TCN1 (transcobalamin 1)
- CAPN3 (calpain 3)
- FUS (FUS DNA/RNA binding protein)
- ABCB1 (ATP binding cassette subfamily B member 1)
- RB1 (RB transcriptional corepressor 1)
- LEPR (leptin receptor)
- MAZ (MYC associated zinc finger protein)
- CHEK1 (checkpoint kinase 1)
- EIF2S3 (eukaryotic translation initiation factor 2 subunit gamma)
- PDIK1L (PDLIM1 interacting kinase 1 like)
- FASN (fatty acid synthase)
- TP53 (tumor protein p53)
- SEMA6A (semaphorin 6A)
- FOXP1 (forkhead box P1)
- MEFV (MEFV innate immunity regulator, pyrin)
- BCL2 (BCL2 apoptosis regulator)
- GNAS (GNAS complex locus)
- MLH1 (mutL homolog 1)
- LEP (leptin)
- MAP3K5 (mitogen-activated protein kinase kinase kinase 5)
- CDK6 (cyclin dependent kinase 6)
- CD6 (CD6 molecule)
- PIK3CA (phosphatidylinositol-4,5-bisphosphate 3-kinase catalytic subunit alpha)
- CDC123 (cell division cycle 123)
- NAB2 (NGFI-A binding protein 2)
- PIK3CG (phosphatidylinositol-4,5-bisphosphate 3-kinase catalytic subunit gamma)
- PML (PML nuclear body scaffold)
- CDK19 (cyclin dependent kinase 19)

Set: liposarcoma
